Gene list: aplasia/hypoplasia of the scapulae
Species: Homo sapiens
Database: Harmonizome dataset HPO Gene-Disease Associations
Link: http://compbio.charite.de/hpoweb/showterm?id=HP:0006713
Set type: phenotype
Association: gene-phenotype associations by mapping disease genes to disease phenotypes
Measurement: association by data aggregation

Genes (18):
- ACTB (actin beta)
- COL11A1 (collagen type XI alpha 1 chain)
- DYM (dymeclin)
- FGFR1 (fibroblast growth factor receptor 1)
- FGFR3 (fibroblast growth factor receptor 3)
- FLNA (filamin A)
- GNPTAB (N-acetylglucosamine-1-phosphate transferase subunits alpha and beta)
- GSC (goosecoid homeobox)
- NSDHL (NAD(P) dependent 3-beta-hydroxysteroid dehydrogenase NSDHL)
- PCNT (pericentrin)
- RIPK4 (receptor interacting serine/threonine kinase 4)
- RUNX2 (RUNX family transcription factor 2)
- SLC35D1 (solute carrier family 35 member D1)
- SOX9 (SRY-box transcription factor 9)
- TBX15 (T-box transcription factor 15)
- TBX3 (T-box transcription factor 3)
- TRIP11 (thyroid hormone receptor interactor 11)
- WDR35 (WD repeat domain 35)
